Relations of Homo sapiens SLC9A6 in MSigDB transcription factor motif sets, through Pathway Commons

SLC9A6 has its expression controlled by EBF2; GATA1; HNF1A; HNF4A; KAT2B; PAX4; SP1.